# signaling receptor activity (GO:0038023)

Organism: Homo sapiens
Source: miEAA, GO Annotations indirect mature

microRNAs (1408):
hsa-miR-153-3p, hsa-miR-7-1-3p, hsa-miR-3692-3p, hsa-miR-6499-3p, hsa-miR-4756-5p, hsa-miR-514a-3p, hsa-miR-4297, hsa-miR-6887-3p, hsa-miR-657, hsa-miR-519e-5p, hsa-miR-3611, hsa-miR-2110, hsa-miR-4313, hsa-miR-548aj-5p, hsa-miR-6513-5p, hsa-miR-4668-5p, hsa-miR-7849-3p, hsa-miR-100-3p, hsa-miR-10b-5p, hsa-miR-6870-5p, hsa-miR-520h, hsa-miR-4259, hsa-miR-6716-5p, hsa-miR-4433a-3p, hsa-miR-20b-3p,
hsa-miR-4665-5p, hsa-miR-4767, hsa-miR-515-5p, hsa-miR-4257, hsa-miR-1827, hsa-miR-5193, hsa-miR-4470, hsa-miR-6819-5p, hsa-miR-4638-5p, hsa-miR-215-5p, hsa-miR-6862-3p, hsa-miR-1251-3p, hsa-miR-3680-3p, hsa-miR-6727-3p, hsa-miR-1256, hsa-miR-5186, hsa-miR-144-3p, hsa-miR-7110-3p, hsa-miR-324-3p, hsa-miR-3125, hsa-miR-877-3p, hsa-miR-93-5p, hsa-miR-450b-5p, hsa-miR-6836-5p, hsa-miR-4529-3p,
hsa-miR-4495, hsa-miR-7161-3p, hsa-miR-3926, hsa-miR-448, hsa-miR-6874-3p, hsa-miR-5088-5p, hsa-miR-4779, hsa-miR-6726-5p, hsa-miR-7703, hsa-miR-450a-1-3p, hsa-miR-3913-3p, hsa-miR-29a-3p, hsa-miR-4711-3p, hsa-miR-4271, hsa-miR-181d-5p, hsa-miR-4801, hsa-miR-3679-3p, hsa-miR-7850-5p, hsa-miR-5703, hsa-miR-617, hsa-miR-92a-2-5p, hsa-miR-4728-3p, hsa-miR-106b-5p, hsa-miR-3929, hsa-miR-140-5p,
hsa-miR-6088, hsa-miR-6858-5p, hsa-miR-670-5p, hsa-miR-508-3p, hsa-miR-95-5p, hsa-miR-3192-5p, hsa-miR-4743-5p, hsa-miR-4645-3p, hsa-miR-4795-5p, hsa-miR-125b-1-3p, hsa-miR-200b-3p, hsa-miR-5586-3p, hsa-miR-615-3p, hsa-miR-6825-5p, hsa-miR-484, hsa-miR-3689c, hsa-miR-107, hsa-miR-6508-5p, hsa-miR-409-3p, hsa-miR-16-5p, hsa-miR-1912-3p, hsa-miR-4707-3p, hsa-miR-4650-3p, hsa-miR-6882-5p, hsa-miR-627-3p,
hsa-miR-6831-3p, hsa-miR-1255a, hsa-miR-503-5p, hsa-miR-650, hsa-miR-3121-5p, hsa-miR-8063, hsa-miR-4798-3p, hsa-miR-4727-3p, hsa-miR-624-3p, hsa-miR-200c-3p, hsa-miR-4524b-3p, hsa-miR-4690-3p, hsa-miR-143-3p, hsa-miR-2115-5p, hsa-miR-516b-3p, hsa-miR-197-3p, hsa-miR-6867-3p, hsa-miR-493-3p, hsa-miR-548at-5p, hsa-miR-4430, hsa-miR-6792-3p, hsa-miR-6736-3p, hsa-miR-8485, hsa-miR-6761-5p, hsa-miR-6071,
hsa-miR-365a-5p, hsa-miR-33a-5p, hsa-miR-4715-3p, hsa-miR-519d-3p, hsa-miR-5699-3p, hsa-miR-6126, hsa-miR-4774-3p, hsa-miR-192-3p, hsa-miR-6777-5p, hsa-miR-642a-5p, hsa-miR-4769-3p, hsa-miR-6513-3p, hsa-miR-4791, hsa-miR-4314, hsa-miR-3924, hsa-let-7c-5p, hsa-miR-3117-5p, hsa-miR-125a-5p, hsa-miR-3133, hsa-miR-6794-5p, hsa-miR-211-5p, hsa-miR-30c-1-3p, hsa-miR-6784-3p, hsa-miR-1269b, hsa-miR-3074-5p,
hsa-miR-4708-5p, hsa-miR-485-5p, hsa-miR-6729-3p, hsa-miR-501-5p, hsa-miR-6079, hsa-miR-6756-3p, hsa-miR-3689b-3p, hsa-miR-125b-2-3p, hsa-miR-6793-3p, hsa-miR-4789-3p, hsa-miR-3157-5p, hsa-miR-181a-5p, hsa-miR-630, hsa-miR-552-3p, hsa-miR-433-3p, hsa-miR-6879-3p, hsa-miR-6090, hsa-miR-26b-5p, hsa-miR-520f-5p, hsa-miR-148b-5p, hsa-miR-556-5p, hsa-miR-516a-3p, hsa-miR-299-5p, hsa-miR-4422, hsa-miR-6799-5p,
hsa-miR-199a-3p, hsa-miR-3192-3p, hsa-miR-548j-3p, hsa-miR-8081, hsa-miR-512-3p, hsa-miR-3160-5p, hsa-miR-3163, hsa-miR-18a-5p, hsa-miR-6851-5p, hsa-miR-323a-3p, hsa-miR-6780a-5p, hsa-miR-4500, hsa-miR-302f, hsa-miR-1269a, hsa-miR-499b-3p, hsa-miR-6848-5p, hsa-miR-194-5p, hsa-miR-4690-5p, hsa-miR-660-5p, hsa-miR-6817-3p, hsa-miR-6839-3p, hsa-miR-29c-3p, hsa-miR-361-3p, hsa-miR-4327, hsa-miR-3183,
hsa-miR-30d-5p, hsa-miR-4752, hsa-miR-6749-3p, hsa-miR-10a-5p, hsa-miR-8069, hsa-miR-1285-3p, hsa-miR-3188, hsa-miR-3186-3p, hsa-miR-6507-3p, hsa-miR-3184-5p, hsa-miR-6781-5p, hsa-miR-301b-3p, hsa-miR-6832-5p, hsa-miR-6852-3p, hsa-miR-3925-3p, hsa-miR-3913-5p, hsa-miR-511-3p, hsa-miR-3940-5p, hsa-miR-6787-3p, hsa-miR-4778-3p, hsa-miR-6791-5p, hsa-miR-6133, hsa-miR-455-3p, hsa-miR-379-5p, hsa-miR-3194-3p,
hsa-miR-4284, hsa-miR-6780a-3p, hsa-miR-3646, hsa-miR-4651, hsa-miR-520d-5p, hsa-miR-4687-3p, hsa-miR-4262, hsa-miR-4315, hsa-miR-130b-3p, hsa-miR-6858-3p, hsa-miR-651-5p, hsa-miR-651-3p, hsa-miR-520b-3p, hsa-miR-3154, hsa-miR-6783-3p, hsa-miR-6128, hsa-miR-655-5p, hsa-miR-6085, hsa-miR-519b-3p, hsa-miR-125b-5p, hsa-miR-3129-5p, hsa-miR-302a-3p, hsa-miR-3975, hsa-miR-452-5p, hsa-miR-4520-2-3p,
hsa-miR-6878-3p, hsa-miR-4524a-3p, hsa-miR-3529-5p, hsa-miR-376a-5p, hsa-miR-4504, hsa-miR-200a-3p, hsa-miR-5693, hsa-miR-4659b-3p, hsa-miR-513b-3p, hsa-miR-615-5p, hsa-miR-5011-5p, hsa-miR-559, hsa-miR-3691-3p, hsa-miR-4691-3p, hsa-miR-3973, hsa-miR-124-5p, hsa-miR-3909, hsa-miR-5684, hsa-miR-921, hsa-miR-34a-3p, hsa-miR-483-3p, hsa-miR-96-3p, hsa-miR-5187-3p, hsa-miR-6788-5p, hsa-miR-6746-5p,
hsa-miR-6889-5p, hsa-miR-7150, hsa-miR-637, hsa-miR-942-5p, hsa-miR-6780b-3p, hsa-miR-3119, hsa-miR-1227-3p, hsa-miR-892c-5p, hsa-miR-4322, hsa-miR-1233-5p, hsa-miR-502-5p, hsa-miR-5093, hsa-miR-520e-3p, hsa-miR-3186-5p, hsa-miR-4775, hsa-miR-497-3p, hsa-miR-6893-5p, hsa-miR-589-5p, hsa-miR-302e, hsa-miR-548ah-3p, hsa-miR-7-2-3p, hsa-miR-548b-5p, hsa-miR-6796-5p, hsa-miR-3609, hsa-miR-367-5p,
hsa-miR-6860, hsa-miR-4305, hsa-miR-6127, hsa-miR-155-5p, hsa-miR-6089, hsa-miR-450b-3p, hsa-miR-4441, hsa-miR-6798-3p, hsa-miR-103a-3p, hsa-miR-548a-5p, hsa-miR-4489, hsa-miR-3166, hsa-miR-130b-5p, hsa-let-7f-5p, hsa-miR-4700-3p, hsa-miR-6837-5p, hsa-miR-5689, hsa-miR-2467-3p, hsa-miR-6892-3p, hsa-miR-6715b-3p, hsa-miR-6884-5p, hsa-miR-1470, hsa-miR-4319, hsa-miR-6083, hsa-miR-3121-3p,
hsa-miR-4760-3p, hsa-miR-6755-3p, hsa-miR-190b-5p, hsa-miR-451a, hsa-miR-937-5p, hsa-miR-499a-3p, hsa-miR-4438, hsa-miR-4289, hsa-miR-6805-3p, hsa-miR-505-5p, hsa-miR-202-5p, hsa-miR-147a, hsa-miR-2467-5p, hsa-miR-4682, hsa-miR-6131, hsa-miR-612, hsa-miR-6760-5p, hsa-miR-188-5p, hsa-miR-4763-3p, hsa-miR-136-5p, hsa-miR-378a-3p, hsa-miR-185-3p, hsa-miR-514b-5p, hsa-miR-6732-5p, hsa-miR-4454,
hsa-miR-625-5p, hsa-miR-98-3p, hsa-miR-4635, hsa-miR-128-1-5p, hsa-miR-1908-5p, hsa-miR-4789-5p, hsa-miR-92a-1-5p, hsa-miR-1249-5p, hsa-miR-6821-5p, hsa-miR-520a-5p, hsa-miR-7847-3p, hsa-miR-432-3p, hsa-miR-96-5p, hsa-miR-219a-5p, hsa-miR-3150a-5p, hsa-miR-140-3p, hsa-miR-7162-3p, hsa-miR-30e-5p, hsa-miR-6889-3p, hsa-miR-1236-3p, hsa-miR-2277-3p, hsa-miR-6073, hsa-miR-3158-3p, hsa-miR-7704, hsa-miR-1257,
hsa-miR-3682-5p, hsa-miR-4753-3p, hsa-miR-519d-5p, hsa-miR-31-5p, hsa-miR-7114-5p, hsa-miR-6500-3p, hsa-miR-5003-3p, hsa-miR-4436b-5p, hsa-miR-6842-5p, hsa-miR-933, hsa-miR-382-3p, hsa-miR-3127-3p, hsa-miR-1229-3p, hsa-miR-586, hsa-miR-652-3p, hsa-miR-3613-3p, hsa-miR-4432, hsa-miR-4762-3p, hsa-miR-938, hsa-miR-4296, hsa-miR-892b, hsa-miR-6847-5p, hsa-miR-1253, hsa-miR-4482-3p, hsa-miR-548o-5p,
hsa-miR-3672, hsa-miR-302c-3p, hsa-miR-4653-5p, hsa-miR-34a-5p, hsa-miR-583, hsa-miR-6838-5p, hsa-miR-2276-5p, hsa-miR-548as-5p, hsa-miR-544b, hsa-let-7i-5p, hsa-miR-1321, hsa-miR-214-5p, hsa-miR-221-3p, hsa-miR-759, hsa-miR-1252-5p, hsa-miR-6780b-5p, hsa-miR-6783-5p, hsa-miR-500a-3p, hsa-miR-504-5p, hsa-let-7b-3p, hsa-miR-6877-5p, hsa-miR-374b-5p, hsa-miR-4477a, hsa-miR-4768-3p, hsa-miR-6770-5p,
hsa-miR-20a-3p, hsa-miR-29b-3p, hsa-miR-4749-5p, hsa-miR-4302, hsa-miR-4536-5p, hsa-miR-4684-5p, hsa-miR-940, hsa-miR-4512, hsa-miR-6751-5p, hsa-miR-3167, hsa-miR-5002-5p, hsa-miR-30c-5p, hsa-miR-6752-5p, hsa-miR-297, hsa-miR-148a-5p, hsa-miR-494-3p, hsa-miR-6846-5p, hsa-miR-4518, hsa-miR-216a-5p, hsa-miR-127-5p, hsa-miR-1304-3p, hsa-miR-525-5p, hsa-miR-5001-5p, hsa-miR-3941, hsa-miR-4667-3p,
hsa-miR-4786-5p, hsa-miR-4472, hsa-miR-3135b, hsa-miR-6792-5p, hsa-miR-3663-5p, hsa-miR-8066, hsa-miR-1263, hsa-miR-136-3p, hsa-miR-4731-3p, hsa-miR-550b-3p, hsa-miR-19a-5p, hsa-miR-671-5p, hsa-miR-635, hsa-miR-1290, hsa-miR-5701, hsa-miR-3675-3p, hsa-miR-5691, hsa-miR-335-3p, hsa-miR-106a-5p, hsa-miR-6867-5p, hsa-miR-3680-5p, hsa-miR-877-5p, hsa-miR-5583-3p, hsa-miR-128-3p, hsa-miR-6501-3p,
hsa-miR-548q, hsa-miR-208a-5p, hsa-miR-3622b-5p, hsa-miR-4723-5p, hsa-miR-3617-5p, hsa-miR-5787, hsa-miR-4455, hsa-miR-551b-5p, hsa-miR-708-5p, hsa-miR-4666a-5p, hsa-miR-193b-5p, hsa-miR-4268, hsa-miR-6721-5p, hsa-miR-298, hsa-miR-1224-3p, hsa-miR-6813-3p, hsa-miR-3151-5p, hsa-miR-891b, hsa-miR-920, hsa-miR-1343-3p, hsa-miR-5189-3p, hsa-miR-624-5p, hsa-miR-15a-5p, hsa-miR-203b-5p, hsa-miR-5007-5p,
hsa-miR-203a-3p, hsa-miR-1197, hsa-miR-5002-3p, hsa-miR-6895-5p, hsa-miR-6768-3p, hsa-miR-3664-5p, hsa-miR-429, hsa-miR-421, hsa-miR-371b-5p, hsa-miR-4292, hsa-miR-133a-3p, hsa-miR-3662, hsa-miR-4701-3p, hsa-miR-3201, hsa-miR-4742-3p, hsa-miR-518a-5p, hsa-miR-214-3p, hsa-miR-9-5p, hsa-miR-7162-5p, hsa-miR-19a-3p, hsa-miR-4423-5p, hsa-miR-4709-5p, hsa-miR-1247-5p, hsa-miR-6086, hsa-miR-548h-5p,
hsa-miR-130a-5p, hsa-miR-548am-5p, hsa-miR-4274, hsa-miR-6736-5p, hsa-miR-6811-5p, hsa-miR-548ad-5p, hsa-miR-3666, hsa-miR-508-5p, hsa-miR-188-3p, hsa-miR-6866-3p, hsa-miR-6505-3p, hsa-miR-3148, hsa-miR-6827-5p, hsa-miR-6856-5p, hsa-miR-5197-5p, hsa-miR-567, hsa-miR-6767-3p, hsa-miR-3139, hsa-miR-4507, hsa-miR-6512-3p, hsa-miR-4670-3p, hsa-miR-1203, hsa-miR-502-3p, hsa-miR-326, hsa-miR-6807-5p,
hsa-miR-8055, hsa-miR-4320, hsa-miR-1289, hsa-miR-4451, hsa-miR-891a-3p, hsa-miR-6512-5p, hsa-miR-548g-5p, hsa-miR-412-3p, hsa-miR-4539, hsa-miR-6824-5p, hsa-miR-6861-5p, hsa-miR-4639-5p, hsa-miR-3616-5p, hsa-miR-202-3p, hsa-miR-548i, hsa-miR-7106-5p, hsa-miR-5011-3p, hsa-miR-3614-5p, hsa-miR-526b-3p, hsa-miR-223-5p, hsa-miR-6797-5p, hsa-miR-3149, hsa-miR-1304-5p, hsa-miR-518a-3p, hsa-miR-6886-3p,
hsa-let-7a-5p, hsa-miR-181c-5p, hsa-miR-6718-5p, hsa-miR-29b-1-5p, hsa-miR-106a-3p, hsa-miR-6774-5p, hsa-miR-4781-5p, hsa-miR-6869-5p, hsa-miR-3187-5p, hsa-miR-6134, hsa-miR-3944-5p, hsa-miR-5694, hsa-miR-1270, hsa-miR-554, hsa-miR-6501-5p, hsa-miR-4698, hsa-miR-548ah-5p, hsa-miR-2276-3p, hsa-miR-93-3p, hsa-miR-3977, hsa-miR-3976, hsa-miR-142-3p, hsa-miR-6771-3p, hsa-miR-376b-5p, hsa-miR-4520-3p,
hsa-miR-6514-3p, hsa-miR-5589-5p, hsa-miR-490-3p, hsa-miR-3185, hsa-miR-20b-5p, hsa-miR-4722-3p, hsa-miR-6722-3p, hsa-miR-4739, hsa-miR-3689a-3p, hsa-miR-4632-5p, hsa-miR-4537, hsa-miR-526b-5p, hsa-miR-6734-3p, hsa-miR-183-3p, hsa-miR-4662a-5p, hsa-miR-4731-5p, hsa-miR-372-5p, hsa-miR-4452, hsa-miR-6746-3p, hsa-miR-6804-3p, hsa-miR-7160-5p, hsa-miR-548z, hsa-miR-4756-3p, hsa-miR-5579-3p, hsa-miR-5584-5p,
hsa-miR-192-5p, hsa-miR-6878-5p, hsa-miR-1238-3p, hsa-miR-6731-5p, hsa-miR-7154-3p, hsa-miR-410-3p, hsa-miR-6777-3p, hsa-miR-4713-3p, hsa-miR-363-3p, hsa-miR-374c-5p, hsa-miR-4295, hsa-miR-4695-5p, hsa-miR-129-1-3p, hsa-miR-875-3p, hsa-miR-4712-3p, hsa-miR-4780, hsa-miR-1245a, hsa-miR-4770, hsa-miR-3935, hsa-miR-4717-5p, hsa-miR-887-5p, hsa-miR-132-5p, hsa-miR-204-3p, hsa-miR-199b-3p, hsa-miR-6769a-3p,
hsa-miR-6883-3p, hsa-miR-664a-3p, hsa-miR-369-3p, hsa-miR-137-3p, hsa-miR-6715a-3p, hsa-miR-17-5p, hsa-miR-8075, hsa-miR-6728-3p, hsa-miR-520a-3p, hsa-miR-3116, hsa-miR-4446-3p, hsa-miR-6124, hsa-miR-548x-3p, hsa-miR-4260, hsa-miR-510-5p, hsa-miR-6130, hsa-miR-1250-3p, hsa-miR-4759, hsa-miR-196a-5p, hsa-miR-1252-3p, hsa-miR-6868-5p, hsa-miR-764, hsa-miR-1238-5p, hsa-miR-6754-5p, hsa-miR-4445-5p,
hsa-miR-4659a-5p, hsa-miR-184, hsa-let-7d-5p, hsa-miR-6883-5p, hsa-miR-5196-5p, hsa-miR-6821-3p, hsa-miR-23c, hsa-miR-6738-5p, hsa-miR-6766-3p, hsa-miR-2392, hsa-miR-2355-5p, hsa-miR-4725-5p, hsa-miR-29a-5p, hsa-miR-6514-5p, hsa-miR-190a-5p, hsa-miR-3198, hsa-miR-4644, hsa-miR-1295b-3p, hsa-miR-98-5p, hsa-miR-454-3p, hsa-miR-6735-5p, hsa-miR-548x-5p, hsa-miR-126-3p, hsa-miR-218-5p, hsa-miR-6843-3p,
hsa-miR-1193, hsa-miR-3668, hsa-miR-545-3p, hsa-miR-129-2-3p, hsa-miR-892c-3p, hsa-miR-3925-5p, hsa-miR-4802-3p, hsa-miR-548aq-3p, hsa-miR-4446-5p, hsa-miR-3162-3p, hsa-miR-3199, hsa-miR-377-5p, hsa-miR-6785-5p, hsa-miR-520d-3p, hsa-let-7g-5p, hsa-miR-3168, hsa-miR-5690, hsa-miR-154-5p, hsa-miR-8068, hsa-miR-134-3p, hsa-miR-424-5p, hsa-miR-8052, hsa-miR-6808-5p, hsa-miR-4498, hsa-miR-1262,
hsa-miR-6840-3p, hsa-miR-5197-3p, hsa-miR-7843-5p, hsa-miR-6801-3p, hsa-miR-6888-5p, hsa-miR-3671, hsa-miR-7-5p, hsa-miR-5194, hsa-miR-548aq-5p, hsa-miR-629-3p, hsa-miR-7152-5p, hsa-miR-224-3p, hsa-miR-216b-5p, hsa-miR-141-3p, hsa-miR-5088-3p, hsa-miR-548ae-5p, hsa-miR-1972, hsa-miR-6818-5p, hsa-miR-4687-5p, hsa-miR-6787-5p, hsa-miR-4732-5p, hsa-miR-4662a-3p, hsa-miR-7151-3p, hsa-miR-34b-3p, hsa-miR-376c-3p,
hsa-miR-619-5p, hsa-miR-935, hsa-miR-548ap-5p, hsa-miR-3674, hsa-miR-8057, hsa-miR-7153-3p, hsa-miR-3150b-3p, hsa-miR-4531, hsa-miR-3161, hsa-miR-3920, hsa-miR-4427, hsa-miR-1237-3p, hsa-miR-4783-5p, hsa-miR-1271-5p, hsa-miR-7111-3p, hsa-miR-195-5p, hsa-miR-33a-3p, hsa-miR-548c-5p, hsa-miR-15b-3p, hsa-miR-524-5p, hsa-miR-548d-5p, hsa-miR-6835-5p, hsa-miR-548am-3p, hsa-miR-1225-3p, hsa-miR-374a-3p,
hsa-miR-16-2-3p, hsa-miR-320a-3p, hsa-miR-4434, hsa-miR-3156-3p, hsa-miR-208b-5p, hsa-miR-373-3p, hsa-let-7e-5p, hsa-miR-4796-3p, hsa-miR-4528, hsa-miR-3122, hsa-miR-199a-5p, hsa-miR-3171, hsa-miR-548d-3p, hsa-miR-6771-5p, hsa-miR-4298, hsa-miR-548ak, hsa-miR-455-5p, hsa-miR-545-5p, hsa-miR-4715-5p, hsa-miR-27b-5p, hsa-miR-128-2-5p, hsa-miR-190a-3p, hsa-miR-6742-3p, hsa-miR-4689, hsa-miR-4463,
hsa-miR-6758-3p, hsa-miR-7855-5p, hsa-miR-99a-5p, hsa-miR-4265, hsa-miR-4492, hsa-miR-3934-3p, hsa-miR-573, hsa-miR-4723-3p, hsa-miR-1261, hsa-miR-3127-5p, hsa-miR-23b-5p, hsa-miR-6873-5p, hsa-miR-18a-3p, hsa-miR-607, hsa-miR-3665, hsa-miR-665, hsa-miR-27a-3p, hsa-miR-6827-3p, hsa-miR-150-5p, hsa-miR-3159, hsa-miR-4421, hsa-miR-6864-3p, hsa-miR-6880-5p, hsa-miR-6877-3p, hsa-miR-365b-3p,
hsa-miR-500a-5p, hsa-miR-4768-5p, hsa-miR-4777-5p, hsa-miR-5572, hsa-miR-1236-5p, hsa-miR-6809-5p, hsa-miR-1228-3p, hsa-miR-24-3p, hsa-miR-4722-5p, hsa-miR-4784, hsa-miR-3179, hsa-miR-4757-5p, hsa-miR-623, hsa-miR-32-5p, hsa-miR-363-5p, hsa-miR-3180-5p, hsa-miR-3156-5p, hsa-miR-5087, hsa-miR-7107-5p, hsa-miR-146a-5p, hsa-miR-19b-3p, hsa-miR-7111-5p, hsa-miR-4746-3p, hsa-miR-6504-3p, hsa-miR-6747-3p,
hsa-miR-1296-5p, hsa-miR-548an, hsa-miR-4505, hsa-miR-3664-3p, hsa-miR-149-3p, hsa-miR-450a-2-3p, hsa-miR-340-3p, hsa-miR-4790-3p, hsa-miR-8056, hsa-miR-1915-5p, hsa-miR-6741-3p, hsa-miR-6802-3p, hsa-miR-548o-3p, hsa-miR-6852-5p, hsa-miR-6812-5p, hsa-miR-323b-3p, hsa-miR-574-5p, hsa-miR-4738-3p, hsa-miR-383-3p, hsa-miR-8073, hsa-miR-1243, hsa-miR-153-5p, hsa-miR-6077, hsa-miR-1306-5p, hsa-miR-5704,
hsa-miR-374a-5p, hsa-miR-501-3p, hsa-miR-655-3p, hsa-miR-4672, hsa-miR-139-5p, hsa-miR-124-3p, hsa-miR-4323, hsa-miR-1277-5p, hsa-miR-2681-5p, hsa-miR-2681-3p, hsa-miR-183-5p, hsa-miR-367-3p, hsa-miR-4309, hsa-miR-6784-5p, hsa-miR-483-5p, hsa-miR-5189-5p, hsa-miR-4733-3p, hsa-miR-591, hsa-miR-4310, hsa-miR-1909-3p, hsa-miR-4299, hsa-miR-4666a-3p, hsa-miR-4300, hsa-miR-425-5p, hsa-miR-346,
hsa-miR-4716-3p, hsa-miR-6890-5p, hsa-miR-7153-5p, hsa-miR-4425, hsa-miR-4307, hsa-miR-6732-3p, hsa-miR-3620-3p, hsa-miR-1914-5p, hsa-miR-548bb-5p, hsa-miR-548y, hsa-miR-4525, hsa-miR-3915, hsa-miR-139-3p, hsa-miR-641, hsa-miR-7843-3p, hsa-miR-4510, hsa-miR-496, hsa-miR-1275, hsa-miR-339-5p, hsa-miR-466, hsa-miR-744-5p, hsa-miR-5707, hsa-miR-1976, hsa-miR-1914-3p, hsa-miR-4533,
hsa-miR-499a-5p, hsa-miR-6743-5p, hsa-miR-1207-3p, hsa-miR-6509-3p, hsa-miR-329-5p, hsa-miR-30b-3p, hsa-miR-371a-5p, hsa-miR-6864-5p, hsa-miR-181b-2-3p, hsa-miR-329-3p, hsa-miR-4267, hsa-miR-7110-5p, hsa-miR-4469, hsa-miR-888-5p, hsa-miR-5681a, hsa-miR-7851-3p, hsa-miR-3692-5p, hsa-miR-375-3p, hsa-miR-7974, hsa-miR-3202, hsa-miR-142-5p, hsa-miR-182-5p, hsa-miR-147b-3p, hsa-miR-205-5p, hsa-miR-6832-3p,
hsa-miR-1292-3p, hsa-miR-23b-3p, hsa-miR-1226-3p, hsa-miR-1248, hsa-miR-6506-5p, hsa-miR-6837-3p, hsa-miR-92b-3p, hsa-miR-302d-3p, hsa-miR-5590-3p, hsa-miR-6830-3p, hsa-miR-4659a-3p, hsa-miR-211-3p, hsa-miR-551b-3p, hsa-miR-6516-3p, hsa-miR-608, hsa-miR-181a-2-3p, hsa-miR-8067, hsa-miR-876-5p, hsa-miR-744-3p, hsa-miR-21-5p, hsa-miR-4656, hsa-miR-1225-5p, hsa-miR-1266-5p, hsa-miR-4736, hsa-miR-15a-3p,
hsa-miR-4643, hsa-miR-186-3p, hsa-miR-939-3p, hsa-miR-6865-3p, hsa-miR-765, hsa-miR-4478, hsa-miR-517-5p, hsa-miR-8058, hsa-miR-7113-5p, hsa-miR-4685-3p, hsa-miR-330-3p, hsa-miR-1224-5p, hsa-miR-3916, hsa-miR-101-5p, hsa-miR-6868-3p, hsa-miR-3152-5p, hsa-miR-2113, hsa-miR-548f-5p, hsa-miR-658, hsa-miR-873-5p, hsa-miR-6768-5p, hsa-miR-4691-5p, hsa-miR-4654, hsa-miR-302a-5p, hsa-miR-505-3p,
hsa-miR-6805-5p, hsa-miR-4433b-3p, hsa-miR-512-5p, hsa-miR-6165, hsa-miR-548e-5p, hsa-miR-548bb-3p, hsa-miR-208a-3p, hsa-miR-300, hsa-miR-6803-5p, hsa-miR-4797-3p, hsa-miR-6890-3p, hsa-miR-6794-3p, hsa-miR-539-5p, hsa-miR-514b-3p, hsa-miR-219b-5p, hsa-miR-4293, hsa-miR-548g-3p, hsa-miR-3165, hsa-miR-130a-3p, hsa-miR-25-3p, hsa-miR-205-3p, hsa-miR-561-5p, hsa-miR-122-5p, hsa-miR-4704-3p, hsa-miR-4447,
hsa-miR-331-3p, hsa-miR-30a-5p, hsa-miR-4804-5p, hsa-miR-6809-3p, hsa-miR-4428, hsa-miR-4668-3p, hsa-miR-4745-5p, hsa-miR-365a-3p, hsa-miR-138-5p, hsa-miR-769-5p, hsa-miR-6081, hsa-miR-5009-5p, hsa-miR-1231, hsa-miR-340-5p, hsa-miR-6515-5p, hsa-miR-4719, hsa-miR-3911, hsa-miR-3940-3p, hsa-miR-5010-5p, hsa-miR-1303, hsa-miR-548aj-3p, hsa-miR-105-5p, hsa-miR-519a-3p, hsa-miR-6847-3p, hsa-miR-1323,
hsa-miR-6129, hsa-miR-6786-5p, hsa-miR-4755-5p, hsa-miR-4286, hsa-miR-548w, hsa-miR-6511b-5p, hsa-miR-3652, hsa-miR-1260a, hsa-miR-942-3p, hsa-miR-4778-5p, hsa-miR-5697, hsa-miR-4772-3p, hsa-miR-338-5p, hsa-miR-301a-3p, hsa-miR-4270, hsa-miR-3927-3p, hsa-miR-3612, hsa-miR-4252, hsa-miR-337-3p, hsa-miR-10b-3p, hsa-miR-620, hsa-miR-6859-5p, hsa-miR-548j-5p, hsa-miR-6881-3p, hsa-miR-1305,
hsa-miR-6806-3p, hsa-miR-5100, hsa-miR-638, hsa-miR-4648, hsa-miR-92a-3p, hsa-miR-589-3p, hsa-miR-6817-5p, hsa-miR-5580-3p, hsa-miR-362-3p, hsa-miR-3146, hsa-miR-4803, hsa-miR-498-5p, hsa-miR-766-5p, hsa-miR-4294, hsa-miR-3921, hsa-miR-6757-3p, hsa-miR-15b-5p, hsa-miR-4484, hsa-miR-4727-5p, hsa-miR-3124-3p, hsa-miR-4694-3p, hsa-miR-122-3p, hsa-miR-6730-5p, hsa-miR-558, hsa-miR-6849-3p,
hsa-miR-4706, hsa-miR-520g-3p, hsa-miR-7157-5p, hsa-miR-4790-5p, hsa-miR-6759-5p, hsa-miR-548ae-3p, hsa-miR-640, hsa-miR-3174, hsa-miR-377-3p, hsa-miR-1207-5p, hsa-miR-4724-3p, hsa-miR-4710, hsa-miR-1282, hsa-miR-6730-3p, hsa-miR-4683, hsa-miR-653-5p, hsa-miR-1910-3p, hsa-miR-6790-3p, hsa-miR-4796-5p, hsa-miR-1295b-5p, hsa-miR-378a-5p, hsa-miR-423-3p, hsa-miR-4728-5p, hsa-miR-6511b-3p, hsa-miR-4758-5p,
hsa-miR-6507-5p, hsa-miR-302b-3p, hsa-miR-6778-3p, hsa-miR-27b-3p, hsa-miR-766-3p, hsa-miR-3140-5p, hsa-miR-5010-3p, hsa-miR-6742-5p, hsa-miR-1307-3p, hsa-miR-4714-3p, hsa-miR-548aw, hsa-miR-3605-5p, hsa-miR-642a-3p, hsa-miR-6769b-3p, hsa-miR-1296-3p, hsa-miR-5581-5p, hsa-miR-600, hsa-miR-3667-3p, hsa-miR-4753-5p, hsa-miR-506-5p, hsa-miR-548b-3p, hsa-miR-497-5p, hsa-miR-570-3p, hsa-miR-342-3p, hsa-miR-6734-5p,
hsa-miR-6826-5p, hsa-miR-4436b-3p, hsa-miR-3140-3p, hsa-miR-543, hsa-miR-548ac, hsa-miR-376c-5p, hsa-miR-1267, hsa-miR-4797-5p, hsa-miR-7844-5p, hsa-miR-3064-3p, hsa-miR-762, hsa-miR-622, hsa-miR-1324, hsa-miR-210-5p, hsa-miR-4481, hsa-miR-549a-3p, hsa-miR-4763-5p, hsa-miR-5584-3p, hsa-miR-3150b-5p, hsa-miR-4283, hsa-miR-4686, hsa-miR-3658, hsa-miR-6074, hsa-miR-676-5p, hsa-miR-542-3p,
hsa-miR-616-5p, hsa-miR-5685, hsa-miR-23a-5p, hsa-miR-5089-5p, hsa-miR-133b, hsa-miR-552-5p, hsa-miR-143-5p, hsa-miR-4534, hsa-miR-668-3p, hsa-miR-564, hsa-miR-382-5p, hsa-miR-7977, hsa-miR-4639-3p, hsa-miR-186-5p, hsa-miR-8085, hsa-miR-7159-5p, hsa-miR-1266-3p, hsa-miR-548ar-5p, hsa-miR-4516, hsa-miR-646, hsa-miR-6814-5p, hsa-miR-603, hsa-miR-5692a, hsa-miR-1178-5p, hsa-miR-6819-3p,
hsa-miR-4793-3p, hsa-miR-1468-3p, hsa-miR-4264, hsa-miR-4287, hsa-miR-548au-5p, hsa-miR-222-3p, hsa-miR-590-3p, hsa-miR-1234-3p, hsa-miR-4503, hsa-miR-4705, hsa-miR-2114-5p, hsa-miR-6516-5p, hsa-miR-150-3p, hsa-miR-6831-5p, hsa-miR-6132, hsa-miR-4749-3p, hsa-miR-500b-3p, hsa-miR-1-3p, hsa-miR-381-3p, hsa-miR-6744-3p, hsa-miR-486-5p, hsa-miR-132-3p, hsa-miR-3934-5p, hsa-miR-6778-5p, hsa-miR-6515-3p,
hsa-miR-6745, hsa-miR-6737-5p, hsa-miR-4480, hsa-miR-296-5p, hsa-miR-2682-3p, hsa-miR-4659b-5p, hsa-miR-6798-5p, hsa-miR-5192, hsa-miR-4747-5p, hsa-miR-6752-3p, hsa-miR-5702, hsa-miR-548ab, hsa-miR-129-5p, hsa-miR-6833-3p, hsa-miR-5591-3p, hsa-miR-504-3p, hsa-miR-135b-3p, hsa-miR-5006-3p, hsa-miR-4279, hsa-miR-4318, hsa-miR-3170, hsa-miR-670-3p, hsa-miR-4688, hsa-miR-5695, hsa-miR-4301,
hsa-miR-4762-5p, hsa-miR-25-5p, hsa-miR-423-5p, hsa-miR-181b-5p, hsa-miR-6811-3p, hsa-miR-208b-3p, hsa-miR-649, hsa-miR-551a, hsa-miR-6835-3p, hsa-miR-8079, hsa-miR-4786-3p, hsa-miR-548h-3p, hsa-miR-365b-5p, hsa-miR-491-5p, hsa-miR-1255b-5p, hsa-miR-8087, hsa-miR-23a-3p, hsa-miR-522-3p, hsa-miR-3928-5p, hsa-miR-9500, hsa-miR-4436a, hsa-miR-1273h-5p, hsa-miR-548t-5p, hsa-miR-4685-5p, hsa-miR-5590-5p,
hsa-miR-3678-5p, hsa-miR-1537-5p, hsa-miR-5587-3p, hsa-miR-6820-5p, hsa-miR-578, hsa-miR-4457, hsa-miR-4448, hsa-let-7a-3p, hsa-miR-4458, hsa-miR-19b-2-5p, hsa-miR-3978, hsa-miR-5688, hsa-miR-4755-3p, hsa-miR-769-3p, hsa-miR-4646-5p, hsa-miR-5692c, hsa-miR-507, hsa-miR-7852-3p, hsa-miR-660-3p, hsa-miR-146b-5p, hsa-miR-3160-3p, hsa-miR-4769-5p, hsa-miR-4725-3p, hsa-miR-758-3p, hsa-miR-193b-3p,
hsa-miR-6511a-3p, hsa-miR-577, hsa-miR-6754-3p, hsa-miR-495-3p, hsa-miR-206, hsa-miR-6779-5p, hsa-miR-185-5p, hsa-miR-532-3p, hsa-miR-2117, hsa-miR-4306, hsa-miR-148a-3p, hsa-miR-4311, hsa-miR-148b-3p, hsa-miR-548as-3p, hsa-miR-527, hsa-miR-7113-3p, hsa-miR-196b-5p, hsa-miR-222-5p, hsa-miR-335-5p, hsa-miR-7856-5p, hsa-miR-661, hsa-miR-372-3p, hsa-miR-361-5p, hsa-miR-548ay-5p, hsa-miR-296-3p,
hsa-miR-195-3p, hsa-miR-6511a-5p, hsa-miR-3194-5p, hsa-miR-191-5p, hsa-miR-17-3p, hsa-miR-1247-3p, hsa-miR-141-5p, hsa-miR-1200, hsa-miR-576-3p, hsa-miR-6848-3p, hsa-miR-373-5p, hsa-miR-6855-5p, hsa-miR-100-5p, hsa-miR-6894-3p, hsa-miR-4666b, hsa-miR-1260b, hsa-miR-125a-3p, hsa-miR-663a, hsa-miR-548m, hsa-miR-557, hsa-miR-204-5p, hsa-miR-503-3p, hsa-miR-5680, hsa-miR-8071, hsa-miR-4272,
hsa-miR-101-3p, hsa-miR-548c-3p, hsa-miR-19b-1-5p, hsa-let-7b-5p, hsa-miR-519c-3p, hsa-miR-3691-5p, hsa-miR-5692b, hsa-miR-6720-5p, hsa-miR-4773, hsa-miR-6894-5p, hsa-miR-4649-3p, hsa-miR-5588-3p, hsa-miR-28-5p, hsa-miR-5008-5p, hsa-miR-3130-3p, hsa-miR-4776-3p, hsa-let-7f-1-3p, hsa-miR-20a-5p, hsa-miR-9-3p, hsa-miR-3942-3p, hsa-miR-34c-5p, hsa-miR-212-5p, hsa-miR-30b-5p, hsa-miR-5698, hsa-miR-8082,
hsa-miR-30c-2-3p, hsa-miR-3654, hsa-miR-6781-3p, hsa-miR-4522, hsa-miR-548az-5p, hsa-miR-6810-3p, hsa-miR-31-3p, hsa-miR-4765, hsa-miR-3914, hsa-miR-3120-3p, hsa-miR-4487, hsa-miR-4676-3p, hsa-miR-562, hsa-miR-4501, hsa-miR-3689d, hsa-miR-6875-3p, hsa-miR-1264, hsa-miR-6879-5p, hsa-miR-8064, hsa-miR-4782-3p, hsa-miR-587, hsa-miR-642b-3p, hsa-miR-511-5p, hsa-miR-5000-3p, hsa-miR-513c-5p,
hsa-miR-6873-3p, hsa-miR-5591-5p, hsa-miR-221-5p, hsa-miR-4747-3p, hsa-miR-6856-3p, hsa-miR-6845-3p, hsa-miR-6758-5p, hsa-miR-520c-3p
